Organism: Homo sapiens
Source: Harmonizome
Gene-disease associations curated from genetic association studies

precursor t-cell lymphoblastic leukemia-lymphoma: AKT1, FBXW7, NOTCH1, PIK3CA, PTEN
cerebral infarct; stroke, lacunar: ADH1B
  disease cluster belonging to disease group cardiovascular (Genetic Association Database)
anemia, aplastic; aplastic anemia; genetic diseases, inborn; graft vs host disease; hematologic neoplasms; recurrence: HLA-A, HLA-B, HLA-DRB1, TNF, TNFRSF1B
  disease cluster belonging to disease group cancer (Genetic Association Database)
carcinoma, basal cell; carcinoma, squamous cell; neoplasms, radiation-induced; skin neoplasms; sunburn: HAL
  disease cluster belonging to disease group cancer (Genetic Association Database)
lipid levels; depression: APOE
  disease cluster belonging to disease group unknown (Genetic Association Database)
alzheimer's disease; dementia, vascular: APOE, CST3, PON2
  disease cluster belonging to disease group neurological (Genetic Association Database)
cytomegalovirus infections; hearing loss, sensorineural; sensorineural hearing loss: GJB2, NR4A2
  disease cluster belonging to disease group infection (Genetic Association Database)
avitaminosis; carcinoma, hepatocellular; fatty liver; hepatitis, chronic; hyperhomocysteinemia; lcc - liver cell carcinoma; liver cirrhosis; liver diseases; liver neoplasms: MTHFR
  disease cluster belonging to disease group cancer (Genetic Association Database)
semen psa levels in adolescence.: AR
  disease cluster belonging to disease group normalvariation (Genetic Association Database)
multiple sclerosis; diabetes, type 1: HLA-DQA1, HLA-DQB1, HLA-DRB1
  disease cluster belonging to disease group immune (Genetic Association Database)
renal artery stenosis: ACE
  The presence of stenosis of the renal artery. (Human Phenotype Ontology, HP_0001920)
alzheimer disease; coronary artery disease; hyperlipidemias: APOE
  disease cluster belonging to disease group neurological (Genetic Association Database)
factor xii deficiency: F12
  OMIM mapping confirmed by DO. [SN]. (Human Disease Ontology, DOID_2231)
lymphoma; non-hodgkin's lymphoma: COMT, CYP17A1, PRL
  disease cluster belonging to disease group cancer (Genetic Association Database)
carcinoma, squamous cell; head and neck neoplasms; neoplasm recurrence, local; squamous cell carcinoma: GSTM1, GSTP1, GSTT1, XRCC1
  disease cluster belonging to disease group cancer (Genetic Association Database)
alpha 1-antitrypsin deficiency; emphysema: SERPINA1
  disease cluster belonging to disease group hematological (Genetic Association Database)
carcinoma, hepatocellular; hepatitis b; hepatitis b, chronic; liver neoplasms: IL12A
  disease cluster belonging to disease group cancer (Genetic Association Database)
arthritis, rheumatoid; rheumatoid arthritis; rheumatoid nodule: HLA-DRB1, IL4R
  disease cluster belonging to disease group immune (Genetic Association Database)
biliary cirrhosis; cholangitis, sclerosing; cystic fibrosis; inflammatory bowel disease, nos; inflammatory bowel diseases; liver cirrhosis, biliary: CFTR
  disease cluster belonging to disease group metabolic (Genetic Association Database)
non-syndromic cleft lip and palate: TGFA
  disease cluster belonging to disease group developmental (Genetic Association Database)
anemia, iron-deficiency; malaria: TNF
  disease cluster belonging to disease group hematological (Genetic Association Database)
areca quid chewing-associated oral squamous cell carcinomas: TP53
  disease cluster belonging to disease group cancer (Genetic Association Database)
carcinoma, squamous cell; laryngeal neoplasms: GNAS
  disease cluster belonging to disease group cancer (Genetic Association Database)
inflammation; polycystic ovary syndrome: PPARG
  disease cluster belonging to disease group immune (Genetic Association Database)
adrenal gland neoplasms; pheochromocytoma: NF1, RET, SDHB, SDHC, SDHD, VHL
  disease cluster belonging to disease group cancer (Genetic Association Database)
abnormalities, multiple; craniofacial abnormalities; mouth abnormalities; pallister-hall syndrome; polydactyly; syndactyly: GLI3
  disease cluster belonging to disease group developmental (Genetic Association Database)
hemolytic disease of the newborn: RHD
  disease cluster belonging to disease group hematological (Genetic Association Database)
anti-myeloperoxidase subtypes of anca-associated systemic vasculitides: ITGB2
  disease cluster belonging to disease group other (Genetic Association Database)
torsion abnormality; vascular malformations: SP4
  disease cluster belonging to disease group unknown (Genetic Association Database)
lung cancer; smoking behavior: CDKN2A, CYP2A6, EGFR
  disease cluster belonging to disease group cancer (Genetic Association Database)

Collection: GAD Gene-Disease Associations
